malate synthase activity
Macaca mulatta, Gene Ontology annotations

Catalysis of the reaction: acetyl-CoA + glyoxylate + H2O = (S)-malate + CoA + H+.

Identifier: GO:0004474
Parent terms: is a acyltransferase activity, acyl groups converted into alkyl on transfer
Aspect: molecular function
Evidence codes: IEA electronic annotation

Genes annotated directly (1):
- CLYBL (citramalyl-CoA lyase): enables, IEA
